Organism: Homo sapiens
Source: Enrichr library lncHUB lncRNA Co-Expression
Set type: genes whose expression correlates most with the named gene across public RNA-seq samples
Resource: https://amp.pharm.mssm.edu/lnchub/

Genes (100):
ACAD11, AGBL3, ALPK2, ANGPTL4, ANKRD33B, ANXA4, APOLD1, ARHGAP42, ARHGEF28, ASPA, AVPR1B, BIVM, BNIP3, BNIP3L, CDH6, CDK18, CLEC18A, CLEC18B, CLEC18C, CLK4, CNDP2, COL23A1, COXFA4L2, CUBN, CYP2J2,
DAB2, EGLN3, ENPEP, ENPP3, EPB41L4A, ESM1, FBXL5, FBXO16, FBXO17, FLT1, FOXJ3, GAL3ST1, GALNT14, GAS2L3, HAVCR1, HILPDA, HIPK2, INSIG2, INSR, KANSL1L, KDR, KRABD3, KSR1, LRP2, LRRC41,
MYO9A, MYOCOS, NPHP3-ACAD11, NPR3, NRP1, OR2A4, OR2T11, OR2T2, OR2T35, PDK1, PDK4, PFKP, PHKA2, PKHD1, PLEKHA1, PLIN2, POFUT4, PRKAA2, PRSS37, SEC14L6, SEMA5B, SH3BP2, SLC15A4, SLC16A12, SLC17A3,
SLC17A4, SLC22A2, SLC22A5, SLC28A1, SLC3A1, SLC6A13, SLC6A3, SLCO4C1, SMPDL3A, ST8SIA4, TAL2, TFEC, TLL1, TLR3, TM4SF18, TMEM140, TNIP1, TTC21B, UBA5, UGT2A3, VCAM1, VPS13A, ZNF320, ZNF395, ZNF611

Gene list: LINC01751
